Organism: Homo sapiens
Source: miEAA, GO Annotations indirect mature

microRNAs (180):
hsa-let-7a-5p, hsa-let-7b-5p, hsa-let-7c-5p, hsa-let-7d-5p, hsa-let-7e-5p, hsa-let-7f-5p, hsa-let-7g-5p, hsa-let-7i-5p, hsa-miR-101-3p, hsa-miR-10a-5p, hsa-miR-10b-5p, hsa-miR-122-5p, hsa-miR-124-3p, hsa-miR-1262, hsa-miR-1273h-5p, hsa-miR-1281, hsa-miR-1285-3p, hsa-miR-129-5p, hsa-miR-1297, hsa-miR-1343-3p, hsa-miR-149-3p, hsa-miR-150-5p, hsa-miR-153-5p, hsa-miR-1537-3p, hsa-miR-155-5p,
hsa-miR-16-5p, hsa-miR-1827, hsa-miR-186-3p, hsa-miR-1908-3p, hsa-miR-196a-3p, hsa-miR-1976, hsa-miR-200c-5p, hsa-miR-203b-3p, hsa-miR-218-5p, hsa-miR-23a-5p, hsa-miR-23b-5p, hsa-miR-24-3p, hsa-miR-25-3p, hsa-miR-26a-5p, hsa-miR-26b-5p, hsa-miR-30a-5p, hsa-miR-30b-3p, hsa-miR-30c-1-3p, hsa-miR-30c-2-3p, hsa-miR-3122, hsa-miR-3129-3p, hsa-miR-3145-5p, hsa-miR-3157-5p, hsa-miR-3187-5p, hsa-miR-3190-5p,
hsa-miR-3199, hsa-miR-32-5p, hsa-miR-320a-3p, hsa-miR-335-5p, hsa-miR-339-5p, hsa-miR-3614-5p, hsa-miR-363-3p, hsa-miR-365a-5p, hsa-miR-365b-5p, hsa-miR-3667-5p, hsa-miR-367-3p, hsa-miR-3680-3p, hsa-miR-3689a-3p, hsa-miR-3689b-3p, hsa-miR-3689c, hsa-miR-374b-5p, hsa-miR-383-3p, hsa-miR-383-5p, hsa-miR-3913-5p, hsa-miR-3926, hsa-miR-3927-3p, hsa-miR-3929, hsa-miR-423-3p, hsa-miR-4266, hsa-miR-4279,
hsa-miR-4284, hsa-miR-4421, hsa-miR-4451, hsa-miR-4458, hsa-miR-4465, hsa-miR-4478, hsa-miR-4499, hsa-miR-4500, hsa-miR-4506, hsa-miR-450a-1-3p, hsa-miR-450b-5p, hsa-miR-451b, hsa-miR-4537, hsa-miR-455-3p, hsa-miR-4649-3p, hsa-miR-4655-5p, hsa-miR-4691-3p, hsa-miR-4695-5p, hsa-miR-4696, hsa-miR-4701-3p, hsa-miR-4714-3p, hsa-miR-4722-3p, hsa-miR-4725-5p, hsa-miR-4728-5p, hsa-miR-4736,
hsa-miR-4779, hsa-miR-4793-3p, hsa-miR-484, hsa-miR-485-5p, hsa-miR-500a-3p, hsa-miR-503-5p, hsa-miR-507, hsa-miR-508-5p, hsa-miR-5186, hsa-miR-5189-5p, hsa-miR-548c-3p, hsa-miR-548s, hsa-miR-550a-3p, hsa-miR-557, hsa-miR-5571-5p, hsa-miR-5583-5p, hsa-miR-5694, hsa-miR-5697, hsa-miR-5699-3p, hsa-miR-582-5p, hsa-miR-612, hsa-miR-6500-3p, hsa-miR-6501-3p, hsa-miR-651-5p, hsa-miR-6512-3p,
hsa-miR-6513-5p, hsa-miR-6516-5p, hsa-miR-655-5p, hsa-miR-660-3p, hsa-miR-661, hsa-miR-665, hsa-miR-6720-5p, hsa-miR-6727-3p, hsa-miR-6736-3p, hsa-miR-6736-5p, hsa-miR-6742-3p, hsa-miR-6747-3p, hsa-miR-6771-3p, hsa-miR-6772-3p, hsa-miR-6776-5p, hsa-miR-6777-5p, hsa-miR-6778-3p, hsa-miR-6779-5p, hsa-miR-6780a-5p, hsa-miR-6783-3p, hsa-miR-6785-5p, hsa-miR-6787-3p, hsa-miR-6788-5p, hsa-miR-6791-3p, hsa-miR-6799-5p,
hsa-miR-6808-5p, hsa-miR-6819-3p, hsa-miR-6825-5p, hsa-miR-6829-3p, hsa-miR-6831-5p, hsa-miR-6849-3p, hsa-miR-6850-3p, hsa-miR-6852-5p, hsa-miR-6857-3p, hsa-miR-6860, hsa-miR-6877-3p, hsa-miR-6883-5p, hsa-miR-6884-5p, hsa-miR-6889-5p, hsa-miR-6893-5p, hsa-miR-7106-3p, hsa-miR-7106-5p, hsa-miR-7109-3p, hsa-miR-7160-5p, hsa-miR-766-3p, hsa-miR-767-5p, hsa-miR-7703, hsa-miR-7977, hsa-miR-8052, hsa-miR-887-5p,
hsa-miR-92a-3p, hsa-miR-92b-3p, hsa-miR-939-3p, hsa-miR-940, hsa-miR-98-5p

microRNA set: solute:proton symporter activity (GO:0015295)
